microRNA set: cofactor metabolic process
Species: Homo sapiens
Database: miEAA, miRPathDB GO Biological process mature

microRNAs (2):
hsa-miR-155-5p, hsa-miR-125b-5p
